microRNA set: GO0016595 glutamate binding
Species: Rattus norvegicus
Database: miEAA, miRWalk GO mature

microRNAs (3):
rno-miR-23a-3p rno-miR-34a-5p rno-miR-132-3p
